# ZNF267 (zinc finger protein 267)

Organism: Homo sapiens
Source: TFLink, small-scale evidence

Targets (1):
- MMP10 (matrix metallopeptidase 10): chromatin immunoprecipitation assay, inferred by curator [HTRI, TRRUST]; PMID 16054593, 29087512, 22900683
